# Resident AM #2 2 Mould Et Al. 2019

Organism: Homo sapiens
Source: Enrichr library MAGNET 2023
Set type: genes differentially expressed in disease samples or models against controls
Resource: https://magnet-winterlab.herokuapp.com/

Genes (26):
ATAD2 BIRC5 CCNA2 CDK1 CENPE CENPF CEP55 HMGB2 KIF11 KIF15 MCM3 MKI67 NUCKS1 NUP50 NUSAP1 PRC1 RBBP7 RRM1 RRM2 SMC2 SPC25 STMN1 TOP2A TUBA1B TUBB
UBE2C
